Organism: Homo sapiens
Source: Gene Ontology annotations
Aspect: cellular component
Evidence codes: EXP inferred from experiment; IBA biological aspect of ancestor; IC inferred by curator; IDA direct assay; IEA electronic annotation; IMP mutant phenotype; ISS sequence or structural similarity; NAS non-traceable author statement; TAS traceable author statement

Genes annotated directly (214):
- ABHD11: located in, IDA PMID:32792488; IEA
- ACADM: located in, IDA PMID:16020546; TAS; IEA
- ACOT11: located in, EXP PMID:22897136; IDA PMID:22897136; IEA
- ACSM1: is active in, IBA | located in, IDA PMID:11470804; TAS; ISS; IEA
- ACSS1: located in, IDA PMID:16788062; TAS; IEA
- ACSS3: is active in, IBA | located in, IDA PMID:28003429; TAS; IEA
- ADPRS: located in, EXP PMID:17991898; EXP PMID:34479984; TAS; IEA
- AK3: is active in, IBA | located in, TAS; IEA; ISS PMID:11485571
- AK4: is active in, IBA | located in, EXP PMID:19766732; EXP PMID:26980435; TAS; IEA; 1 more
- AK4P3: is active in, IBA | located in, IEA
- ALDH18A1: is active in, IDA PMID:32770108; IEA | located in, IEA
- ALDH4A1: is active in, IEA | located in, TAS PMID:8621661; TAS; IEA
- ALKBH1 (alkB homolog 1, histone H2A dioxygenase): is active in, TAS PMID:28472312
- ALKBH7: located in, IDA PMID:23666923; IEA | part of, IEA
- ANGEL2: is active in, IDA PMID:36180430; IBA | located in, IEA
- ARHGAP11B: located in, IDA PMID:31883789; IEA
- ATG4D: located in, EXP PMID:19549685; EXP PMID:22441018; IEA
- ATP5F1B: located in, NAS PMID:2687158; TAS
- ATP5PB: located in, NAS PMID:1831354
- AURKAIP1: located in, IDA PMID:27184847; IEA
- BCKDHA: is active in, ISS | located in, NAS PMID:3593587; TAS; IEA
- BCKDHB: is active in, ISS; IEA | located in, NAS PMID:10745006; NAS PMID:3593587; TAS; IEA
- BLOC1S1: located in, IDA PMID:22309213; IEA
- C1QBP: is active in, IBA | located in, EXP PMID:15031724; EXP PMID:17486078; EXP PMID:19164550; IDA PMID:39019044; 2 more | part of, IDA PMID:9305894
- C2orf69: located in, EXP PMID:33945503; IEA
- CA5A: located in, NAS PMID:7490083; TAS
- CASQ1: located in, TAS PMID:7945294; ISS; IEA
- CBR4: located in, IDA PMID:19000905; IDA PMID:19571038; TAS; IEA
- CCAR2: located in, IDA PMID:15824730
- CCNB1: colocalizes with, IDA PMID:24746669; IBA; IEA
- CDK1: colocalizes with, IDA PMID:24746669; IEA
- CDK5RAP1: is active in, IDA PMID:22422838
- CHPF (chondroitin polymerizing factor): located in, EXP PMID:22082830; IEA
- CLPP: located in, IDA PMID:10525407; NAS PMID:15522782; EXP PMID:22354088; TAS; 1 more
- CLPX: is active in, IBA | located in, IDA PMID:10525407; NAS PMID:15522782; TAS
- COASY: located in, IDA PMID:24360804; IEA
- COQ5: located in, IDA PMID:25152161; TAS
- CS (citrate synthase): is active in, IBA | located in, IDA PMID:9543345; TAS; ISS; IEA
- DARS2: located in, EXP PMID:15779907; IMP PMID:30006346; TAS; IEA
- DBT (dihydrolipoamide branched chain transacylase E2): is active in, IEA | located in, NAS PMID:3593587; TAS; ISS; IEA
- DDX28: located in, EXP PMID:25683708; IEA
- DHFR2: located in, IMP PMID:21876188; IEA
- DHX30: located in, IDA PMID:23275553
- DLD: is active in, IEA | located in, NAS PMID:3593587; TAS; IEA
- DMGDH (dimethylglycine dehydrogenase): is active in, IBA | located in, NAS PMID:10767172; TAS
- DNAJA3 (DnaJ heat shock protein family (Hsp40) member A3): located in, IDA PMID:10411904; IDA PMID:11719219; IEA
- EARS2: located in, EXP PMID:19805282; IEA
- ECHS1 (enoyl-CoA hydratase, short chain 1): is active in, IEA | located in, IDA PMID:40056416; TAS; IEA
- ECI1: located in, NAS PMID:7829074; TAS; IEA
- ELAC2: is active in, IDA PMID:21857155 | located in, TAS
- ERAL1: is active in, IC PMID:36482135; IBA | located in, IDA PMID:20604745; TAS; IEA
- ETFA: located in, IDA PMID:3760196; NAS PMID:8504797; TAS PMID:8617498; TAS; 1 more
- ETFB: located in, IDA PMID:8504797; NAS PMID:8504797; TAS PMID:8617498; TAS; 1 more
- ETFBKMT: is active in, IBA | located in, EXP PMID:25023281; IDA PMID:25416781; TAS; IEA
- ETHE1: located in, EXP PMID:14732903; TAS; IEA
- EXD2 (exonuclease 3'-5' domain containing 2): is active in, IBA | located in, EXP PMID:29335528; IEA
- FASTKD2: is active in, IBA; IEA | located in, IDA PMID:27974379; TAS; IEA
- FASTKD4: is active in, IBA | located in, EXP PMID:20869947; IDA PMID:28335001; TAS; IEA
- FDPS: is active in, IBA | located in, IDA PMID:17198737
- FLAD1: is active in, IDA PMID:20060505 | located in, IEA
- FOXO3: colocalizes with, IDA (existence overlaps cellular response to glucose starvation) PMID:29445193; IBA; IEA | located in, EXP PMID:23283301; TAS; IEA
- FOXO3B: colocalizes with, IBA
- FPGS: is active in, IDA PMID:8408020; IEA | located in, EXP PMID:16169100; EXP PMID:8662720; TAS; IEA
- FXN: is active in, IC PMID:29491838 | located in, NAS PMID:17285345; TAS; ISS
- GADD45GIP1: is active in, IDA PMID:22453275 | located in, TAS
- GFM2: is active in, TAS PMID:33878294 | located in, TAS; IEA
- GLRX5: is active in, IBA | located in, IDA PMID:20364084; TAS; IEA
- GLS: is active in, IEA | located in, TAS; ISS; IEA
- GRPEL1: located in, IDA PMID:11311562; IDA PMID:30098457; TAS; IEA
- GRPEL2: located in, IDA PMID:30098457; IDA PMID:37463214; IEA
- GRSF1: located in, EXP PMID:23473033; EXP PMID:23473034; EXP PMID:25683715; EXP PMID:29967381; 2 more
- GTPBP10: is active in, IDA PMID:30321378 | located in, IEA
- GTPBP6: located in, IDA PMID:33264405
- GTPBP8: located in, IDA PMID:37971521; IDA PMID:38969660
- HAGH: located in, EXP PMID:15117945; IDA PMID:15117945; IEA
- HAX1: located in, EXP PMID:18971376; EXP PMID:9058808; IEA
- HIBCH: located in, IDA PMID:40056416; TAS
- HMGCL: located in, NAS PMID:8102917; TAS; ISS; IEA
- HSD17B8: located in, IDA PMID:19571038; TAS; IEA
- HSPA9: is active in, IDA PMID:7865888 | located in, TAS; ISS; IEA
- HSPD1: is active in, IDA PMID:7865888; IBA | located in, IDA PMID:15784682; TAS PMID:17823127; IDA PMID:19393246; IDA PMID:24746669; 2 more
- IVD: located in, NAS PMID:2063866; TAS; ISS; IEA
- LACTB2 (lactamase beta 2): is active in, IBA | located in, IDA PMID:26826708; IEA
- LONP1: is active in, IMP PMID:33431889; IBA | located in, IMP PMID:12198491; TAS; IEA
- LRPPRC: located in, IDA PMID:23275553; TAS
- LYRM7: is active in, IBA | located in, IDA PMID:23168492; TAS; IEA
- MAIP1: located in, IDA PMID:27642048; IEA
- MALSU1: located in, EXP PMID:22238375; EXP PMID:22238376; EXP PMID:22829778; EXP PMID:23171548; 2 more
- MARS2: located in, IDA PMID:15274629; TAS; IEA
- MCAT: is active in, IC PMID:36482135 | located in, TAS; IEA
- MCCC1: is active in, IEA | located in, NAS PMID:11170888; IDA PMID:16023992; IDA PMID:17360195; TAS; 1 more
- MCCC2: is active in, IEA | located in, IDA PMID:16023992; IDA PMID:17360195; TAS; IEA
- MCM8: located in, EXP PMID:36355348; IEA
- MDH2: is active in, IDA PMID:38609156; IEA | located in, TAS; ISS; IEA
- ME2: is active in, IEA | located in, EXP PMID:1993674; TAS; IEA
- METTL15: is active in, IDA PMID:31665743; IBA | located in, IDA PMID:27974379; EXP PMID:32371392; IEA
- METTL17: is active in, IC PMID:36482135 | located in, ISS; IEA
- METTL4: located in, IDA PMID:32183942; IEA
- METTL8: is active in, IDA PMID:35017528
- MIEF1: located in, EXP PMID:28892042; IDA PMID:29083303; IDA PMID:30215512; TAS; 1 more
- MIPEP: is active in, IBA | located in, IEA
- MLYCD: is active in, IBA | located in, EXP PMID:10417274; ISS; IEA
- MMUT: located in, IDA PMID:24458; TAS; IEA
- MOCS1: is active in, IDA PMID:31996372 | located in, IDA PMID:31996372; IEA
- MRM1: is active in, IMP PMID:35177605 | located in, EXP PMID:24036117; EXP PMID:25009282; IDA PMID:27184847; TAS; 1 more
- MRM2: is active in, IMP PMID:35177605 | located in, TAS
- MRM3: is active in, IMP PMID:35177605 | located in, TAS
- MRPL12: located in, IDA PMID:27184847; EXP PMID:8626705; TAS; IEA
- MRPL58: is active in, TAS PMID:33878294 | located in, TAS
- MRPS15: located in, EXP PMID:25838379; IDA PMID:27184847; IEA
- MSRA: located in, EXP PMID:12039877; IDA PMID:12039877; IEA
- MTERF3: located in, IDA PMID:27974379; TAS
- MTG1: is active in, IDA PMID:30085276 | located in, IDA PMID:23396448
- MTG2: is active in, IDA PMID:32652011 | located in, IDA PMID:23396448; IEA
- MTHFS (methenyltetrahydrofolate synthetase): located in, IDA (part of liver) PMID:7766710
- MTIF2: is active in, IC PMID:36629253 | located in, IEA
- MTRES1: located in, IDA PMID:31226201; IDA PMID:31396629; TAS; IEA
- MTRF1L: is active in, TAS PMID:33878294 | located in, TAS; IEA
- MTRFR: is active in, TAS PMID:33878294 | located in, TAS
- MYG1: is active in, IDA PMID:31081026 | located in, EXP PMID:19014353; EXP PMID:20377893; IEA
- NDUFA9: located in, IDA PMID:8486360; TAS; IEA
- NDUFAB1: located in, ISS
- NDUFAF8: located in, IDA PMID:37159021
- NEURL4: located in, IDA PMID:35157000
- NFS1: located in, IDA PMID:16847322; TAS; IEA
- NGRN: located in, IDA PMID:27974379; TAS
- NIPSNAP1: is active in, IDA PMID:30982665 | located in, IEA
- NIPSNAP2: is active in, IDA PMID:30982665 | located in, IEA
- NLN: is active in, ISS; IBA; IEA
- NME4: located in, EXP PMID:10799505; IDA PMID:18635542; IEA
- NME6: located in, IDA PMID:34789336; IDA PMID:37770567; TAS; IEA
- NOA1: is active in, IC PMID:36482135
- NR3C1: located in, TAS PMID:10887960
- NRDC: is active in, IDA PMID:28017472; IBA
- NSUN3: is active in, IBA | located in, EXP PMID:27214402; EXP PMID:27356879; IDA PMID:27497299; IEA
- NSUN4: is active in, IBA | located in, IDA PMID:39019044; TAS
- NUDT1 (nudix hydrolase 1): located in, EXP PMID:16607562; IDA PMID:7782328; IEA
- OAT: is active in, IEA | located in, IDA PMID:23076989; NAS PMID:3456579; TAS; IEA
- OGDHL: located in, IDA PMID:23152800; IEA
- OTC: located in, EXP PMID:3895227; NAS PMID:6372096; TAS; IEA
- PABPC5: located in, IDA PMID:23275553; IEA
- PAM16: located in, IDA PMID:20053669
- PARG: located in, EXP PMID:17509564; IEA
- PC (pyruvate carboxylase): located in, EXP PMID:9585002; TAS; IEA
- PCCA: located in, EXP PMID:10101253; IDA PMID:16023992; NAS PMID:29033250; TAS; 1 more
- PCCB (propionyl-CoA carboxylase subunit beta): located in, IDA PMID:16023992; NAS PMID:29033250; TAS; IEA
- PCK2: is active in, IBA; IEA | located in, TAS
- PDE12: located in, IMP PMID:21245038; IDA PMID:21666256; IEA
- PDHA1: is active in, IBA | located in, TAS; ISS; IEA
- PDHA2: is active in, IBA | located in, TAS; ISS; IEA
- PDK1: located in, EXP PMID:22195962; TAS; IEA
- PGK1: located in, IDA (exists during cellular response to hypoxia) PMID:26942675; IDA PMID:36849569; IEA
- PGS1: is active in, TAS PMID:11171073
- PIN4: located in, IDA PMID:17875217; IEA
- PITRM1: is active in, IBA | located in, IDA PMID:16849325; IDA PMID:19196155; EXP PMID:21621546; TAS; 1 more
- PMPCA: is active in, IDA PMID:29301859 | located in, TAS; ISS; IEA
- PMPCB: is active in, IDA PMID:29301859 | located in, EXP PMID:22354088; TAS; IEA
- PNPT1: is active in, IDA PMID:19509288 | located in, EXP PMID:12798676; EXP PMID:16055741; IDA PMID:39019044; TAS; 1 more
- POLDIP2: located in, IDA PMID:16428295; IEA
- POLG: located in, IDA PMID:19837034; TAS
- POLG2: located in, IDA PMID:19837034; TAS
- POLRMT: located in, IDA PMID:23275553; NAS PMID:29149603; IDA PMID:29445193; TAS
- PPM1K: located in, EXP PMID:17336929; EXP PMID:17374715; EXP PMID:23086801; TAS; 2 more
- PPTC7: located in, IMP PMID:30267671; IEA
- PRIMPOL: is active in, IBA | located in, IDA PMID:24207056; IEA
- PRORP: is active in, IDA PMID:21857155 | located in, TAS; IEA
- PTCD1 (pentatricopeptide repeat domain 1): is active in, IDA PMID:21857155; IBA; IEA | located in, ISS; IEA
- PTCD3: located in, IDA PMID:23275553
- PTPN1: part of, IEA
- PUSL1: is active in, IBA | located in, IEA
- PYROXD2: located in, IMP PMID:31170524; IEA
- RAD51: located in, EXP PMID:20413593; IEA
- RBFA: is active in, IDA PMID:28512204
- RCC1L: located in, IDA PMID:27974379; TAS
- REXO2: located in, IDA PMID:23741365; TAS; IEA
- RIDA: located in, ISS
- RPS3: located in, IDA (existence overlaps response to oxidative stress) PMID:23911537
- RPUSD3 (RNA pseudouridine synthase D3): located in, IDA PMID:27974379; TAS; IEA
- RPUSD4: is active in, IEA | located in, EXP PMID:23435261; IDA PMID:27974379; EXP PMID:28082677; TAS; 1 more
- RTN4IP1 (reticulon 4 interacting protein 1): is active in, IDA PMID:37884807 | located in, IEA
- SARDH: is active in, IBA | located in, TAS; ISS; IEA
- SDHAF2: located in, EXP PMID:19628817; IEA
- SHMT2: is active in, IEA | located in, IDA PMID:11516159; IDA PMID:21876188; IEA
- SIRT3: located in, EXP PMID:12374852; EXP PMID:23283301; IDA PMID:29445193; TAS; 1 more | part of, IDA PMID:12186850
- SIRT4: is active in, IBA | located in, IDA PMID:16959573; IDA PMID:17715127; TAS; IEA
- SIRT5: is active in, IBA | located in, IDA PMID:18680753; TAS; IEA
- SLIRP: is active in, IDA PMID:23275553 | located in, TAS
- SOD1: located in, NAS PMID:17008312
- SOD2: located in, TAS PMID:10511315; IDA PMID:23168492; TAS; IEA
- SPATA18: is active in, IBA | located in, IDA PMID:22532927; IDA PMID:38322995; IEA
- STAR: located in, EXP PMID:12530629; TAS; IEA
- STYXL1: located in, EXP PMID:21262771; IEA
- SUPV3L1 (Suv3 like RNA helicase): is active in, IDA PMID:19509288 | located in, IDA PMID:12466530; EXP PMID:17352692; EXP PMID:19864255; TAS; 1 more
- TAMM41: is active in, ISS
- TEFM: located in, IDA PMID:21278163; IEA
- TFAM: located in, NAS PMID:29149603; IDA PMID:29445193; TAS; IEA
- TFB2M: is active in, IBA | located in, IDA PMID:12068295; NAS PMID:29149603; TAS
- THEM5 (thioesterase superfamily member 5): is active in, IBA | located in, IDA PMID:22586271; TAS; IEA
- TIMM44: located in, IDA PMID:10339406; IEA
- TMLHE: is active in, IDA PMID:15754339 | located in, TAS; IEA
- TOP3A: located in, EXP PMID:29290614; TAS; IEA
- TP53: located in, EXP PMID:22726440; EXP PMID:25168243; EXP PMID:27323408; IEA
- TRAP1 (TNF receptor associated protein 1): located in, IDA PMID:23564345; IEA
- TRMT10C: is active in, IDA PMID:21857155 | located in, TAS
- TRMT2B: located in, IDA PMID:27184847; IEA
- TRMT5: is active in, IBA | located in, IDA PMID:26189817; IEA
- TRMT61B: located in, EXP PMID:23097428; IDA PMID:27184847; TAS; IEA
- TRUB2: is active in, IMP PMID:33023933; IBA | located in, IDA PMID:27974379; TAS; IEA
- TST: located in, NAS PMID:1953758; TAS; IEA
- TUFM: located in, EXP PMID:22749352; IEA
- TYMS: located in, IDA PMID:21876188; IEA
- WARS2: is active in, IBA | located in, IDA PMID:28236339; TAS; IEA
- YARS2: located in, EXP PMID:15779907; IDA PMID:30006346; TAS; IEA
- YWHAG: located in, IDA PMID:22532927; IEA

Genes annotated directly: located in, IEA (23):
ACOT7, A0AAG2SXN7, ACOT13, ECHDC2, PPIF, GATD3, BCL2L1, SNCA, PARK7, SHC1, PRODH, NDUFAF1, DUSP21, NARS2, GUF1, GLUD2, CREB1, NDUFA10, GLYCTK, DHRS2, DAP3, TARS2, PARS2

Genes annotated directly: located in, TAS (125):
- ARG2 (arginase 2)
- OGG1 (8-oxoguanine DNA glycosylase)
- MRPS10
- GLDC (glycine decarboxylase)
- MMAA (metabolism of cobalamin associated A)
- HOGA1 (4-hydroxy-2-oxoglutarate aldolase 1)
- TRIT1 (tRNA isopentenyltransferase 1)
- ATP5F1C (ATP synthase F1 subunit gamma)
- SMDT1 (single-pass membrane protein with aspartate rich tail 1)
- NDUFS3 (NADH:ubiquinone oxidoreductase core subunit S3)
- NDUFS1 (NADH:ubiquinone oxidoreductase core subunit S1)
- PPA2 (inorganic pyrophosphatase 2)
- CMC1 (C-X9-C motif containing 1)
- ACAA2 (acetyl-CoA acyltransferase 2)
- GLUD1 (glutamate dehydrogenase 1)
- TWNK (twinkle mtDNA helicase)
- ALDH1L2 (aldehyde dehydrogenase 1 family member L2)
- MGME1
- NUDT9 (nudix hydrolase 9)
- PDP1 (pyruvate dehydrogenase phosphatase catalytic subunit 1)
- CYP11A1 (cytochrome P450 family 11 subfamily A member 1)
- ASPNAT (aspartate N-acetyltransferase)
- TRNT1 (tRNA nucleotidyl transferase 1)
- PRKACA (protein kinase cAMP-activated catalytic subunit alpha)
- ALDH6A1 (aldehyde dehydrogenase 6 family member A1)
- HARS2
- ACSF3 (acyl-CoA synthetase family member 3)
- LIAS (lipoic acid synthetase)
- NT5M
- ISCA1 (iron-sulfur cluster assembly 1)
- FAHD1 (FAH domain containing oxaloacetate decarboxylase 1)
- AADAT (aminoadipate aminotransferase)
- NAXD (NAD(P)HX dehydratase)
- ISCA2 (iron-sulfur cluster assembly 2)
- OSGEPL1 (O-sialoglycoprotein endopeptidase like 1)
- ARL2BP (ARF like GTPase 2 binding protein)
- MTERF4
- ATP5F1D (ATP synthase F1 subunit delta)
- SSBP1 (single stranded DNA binding protein 1)
- QARS1 (glutaminyl-tRNA synthetase 1)
- LIPT2 (lipoyl(octanoyl) transferase 2)
- BCO2 (beta-carotene oxygenase 2)
- YRDC (yrdC N6-threonylcarbamoyltransferase domain containing)
- NDUFB8 (NADH:ubiquinone oxidoreductase subunit B8)
- AKR1B15 (aldo-keto reductase family 1 member B15)
- CA5B (carbonic anhydrase 5B)
- HSD17B10 (hydroxysteroid 17-beta dehydrogenase 10)
- HTD2 (hydroxyacyl-thioester dehydratase type 2)
- NDUFAF7 (NADH:ubiquinone oxidoreductase complex assembly factor 7)
- GLS2 (glutaminase 2)
- GLYAT (glycine-N-acyltransferase)
- OXA1L
- AMT (aminomethyltransferase)
- EXOG (exo/endonuclease G)
- ACSS2 (acyl-CoA synthetase short chain family member 2)
- HYKK (hydroxylysine kinase)
- LIPT1 (lipoyltransferase 1)
- D2HGDH (D-2-hydroxyglutarate dehydrogenase)
- PUS1 (pseudouridine synthase 1)
- KARS1 (lysyl-tRNA synthetase 1)
- MMAB (metabolism of cobalamin associated B)
- ATP5F1A (ATP synthase F1 subunit alpha)
- ATP5F1E (ATP synthase F1 subunit epsilon)
- SUOX (sulfite oxidase)
- NAXE (NAD(P)HX epimerase)
- ARL2 (ARF like GTPase 2)
- GSR (glutathione-disulfide reductase)
- MECR
- BTD (biotinidase)
- ABHD10 (abhydrolase domain containing 10, depalmitoylase)
- GARS1 (glycyl-tRNA synthetase 1)
- ACAD10 (acyl-CoA dehydrogenase family member 10)
- MCEE (methylmalonyl-CoA epimerase)
- GCSH (glycine cleavage system protein H)
- UQCRFS1 (ubiquinol-cytochrome c reductase, Rieske iron-sulfur polypeptide 1)
- RNASEL (ribonuclease L)
- GPX1 (glutathione peroxidase 1)
- NDUFS2 (NADH:ubiquinone oxidoreductase core subunit S2)
- ACADVL (acyl-CoA dehydrogenase very long chain)
- MPST (mercaptopyruvate sulfurtransferase)
- OXCT2 (3-oxoacid CoA-transferase 2)
- ERBB4 (erb-b2 receptor tyrosine kinase 4)
- NDUFS7 (NADH:ubiquinone oxidoreductase core subunit S7)
- LYRM4 (LYR motif containing 4)
- ACP6 (acid phosphatase 6, lysophosphatidic)
- TP53AIP1 (tumor protein p53 regulated apoptosis inducing protein 1)
- PRDX3 (peroxiredoxin 3)
- ABCE1 (ATP binding cassette subfamily E member 1)
- MTPAP
- IDH2 (isocitrate dehydrogenase (NADP(+)) 2)
- DECR1 (2,4-dienoyl-CoA reductase 1)
- GSTZ1 (glutathione S-transferase zeta 1)
- TK2 (thymidine kinase 2)
- IDH3G (isocitrate dehydrogenase (NAD(+)) 3 non-catalytic subunit gamma)
- PRDX5 (peroxiredoxin 5)
- CSKMT (citrate synthase lysine methyltransferase)
- DGUOK (deoxyguanosine kinase)
- PDP2 (pyruvate dehydrogenase phosphatase catalytic subunit 2)
- FDXR (ferredoxin reductase)
- ECH1 (enoyl-CoA hydratase 1)
- NUDT13 (nudix hydrolase 13)
- TXNRD2 (thioredoxin reductase 2)
- LDHAL6B (lactate dehydrogenase A like 6B)
- CYP27A1 (cytochrome P450 family 27 subfamily A member 1)
- OXCT1 (3-oxoacid CoA-transferase 1)
- CPS1 (carbamoyl-phosphate synthase 1)
- MT-CO2 (mitochondrially encoded cytochrome c oxidase II)
- NFU1 (NFU1 iron-sulfur cluster scaffold)
- MRPS2
- THEM4 (thioesterase superfamily member 4)
- MRRF
- ACOT2 (acyl-CoA thioesterase 2)
- LIG3 (DNA ligase 3)
- RARS2
- IDH3B (isocitrate dehydrogenase (NAD(+)) 3 non-catalytic subunit beta)
- NUDT2 (nudix hydrolase 2)
- TXN2 (thioredoxin 2)
- ACSF2 (acyl-CoA synthetase family member 2)
- CDKN2A (cyclin dependent kinase inhibitor 2A)
- RNASEH1 (ribonuclease H1)
- HPDL (4-hydroxyphenylpyruvate dioxygenase like)
- NDUFS8 (NADH:ubiquinone oxidoreductase core subunit S8)
- MRPL32
- FTMT
- OXSM

Genes annotated directly: located in, TAS; IEA (21):
- ACAD8 (acyl-CoA dehydrogenase family member 8)
- ACADSB (acyl-CoA dehydrogenase short/branched chain)
- AGXT2 (alanine--glyoxylate aminotransferase 2)
- ALAS2 (5'-aminolevulinate synthase 2)
- AUH (AU RNA binding methylglutaconyl-CoA hydratase)
- ETNPPL (ethanolamine-phosphate phospho-lyase)
- GFM1
- GSTK1 (glutathione S-transferase kappa 1)
- HADH (hydroxyacyl-CoA dehydrogenase)
- HMGCS2 (3-hydroxy-3-methylglutaryl-CoA synthase 2)
- IARS2
- LARS2
- MTHFD2L (methylenetetrahydrofolate dehydrogenase (NADP+ dependent) 2 like)
- MTRF1
- NUBPL
- PDHX (pyruvate dehydrogenase complex component X)
- PDK2 (pyruvate dehydrogenase kinase 2)
- PDK3 (pyruvate dehydrogenase kinase 3)
- PDK4 (pyruvate dehydrogenase kinase 4)
- PHYKPL (5-phosphohydroxy-L-lysine phospho-lyase)
- SDHAF1 (succinate dehydrogenase complex assembly factor 1)

Genes annotated directly: is active in, IBA | located in, ISS; IEA (4):
- ACSM5 (acyl-CoA synthetase medium chain family member 5)
- UQCC2 (ubiquinol-cytochrome c reductase complex assembly factor 2)
- PDE2A (phosphodiesterase 2A)
- ACSM3 (acyl-CoA synthetase medium chain family member 3)

Genes annotated directly: is active in, IEA (8):
COQ3, COX10, CPT2, HINT2, NAMPT, PYCR2, SDHC, SDHD

Genes annotated directly: located in, TAS; ISS; IEA (13):
- DLAT (dihydrolipoamide S-acetyltransferase)
- SDHAF3 (succinate dehydrogenase complex assembly factor 3)
- BDH1 (3-hydroxybutyrate dehydrogenase 1)
- ACADL (acyl-CoA dehydrogenase long chain)
- SDHAF4 (succinate dehydrogenase complex assembly factor 4)
- FDX1 (ferredoxin 1)
- BCKDK (branched chain keto acid dehydrogenase kinase)
- PDHB (pyruvate dehydrogenase E1 subunit beta)
- ACOT9 (acyl-CoA thioesterase 9)
- ACADS (acyl-CoA dehydrogenase short chain)
- FDX2 (ferredoxin 2)
- FARS2
- SARS2

Genes annotated directly: is active in, IEA | located in, TAS (13):
- ACO2 (aconitase 2)
- ALDH2 (aldehyde dehydrogenase 2 family member)
- ALDH5A1 (aldehyde dehydrogenase 5 family member A1)
- ALDH7A1 (aldehyde dehydrogenase 7 family member A1)
- BCAT2 (branched chain amino acid transaminase 2)
- FH (fumarate hydratase)
- HIBADH (3-hydroxyisobutyrate dehydrogenase)
- IDH3A (isocitrate dehydrogenase (NAD(+)) 3 catalytic subunit alpha)
- PDSS2 (decaprenyl diphosphate synthase subunit 2)
- PYCR1 (pyrroline-5-carboxylate reductase 1)
- SDHA (succinate dehydrogenase complex flavoprotein subunit A)
- SDHB (succinate dehydrogenase complex iron sulfur subunit B)
- SUCLG1 (succinate-CoA ligase GDP/ADP-forming subunit alpha)

Genes annotated directly: is active in, IEA | located in, TAS; IEA (20):
- AASS (aminoadipate-semialdehyde synthase)
- ABAT (4-aminobutyrate aminotransferase)
- ACAT1 (acetyl-CoA acetyltransferase 1)
- ADHFE1 (alcohol dehydrogenase iron containing 1)
- ALAS1 (5'-aminolevulinate synthase 1)
- ALDH1B1 (aldehyde dehydrogenase 1 family member B1)
- DHTKD1 (dehydrogenase E1 and transketolase domain containing 1)
- DLST (dihydrolipoamide S-succinyltransferase)
- GCDH (glutaryl-CoA dehydrogenase)
- GOT2 (glutamic-oxaloacetic transaminase 2)
- GPT2 (glutamic--pyruvic transaminase 2)
- ME3 (malic enzyme 3)
- MTHFD1L (methylenetetrahydrofolate dehydrogenase (NADP+ dependent) 1 like)
- MTHFD2 (methylenetetrahydrofolate dehydrogenase (NADP+ dependent) 2, methenyltetrahydrofolate cyclohydrolase)
- NADK2
- NMNAT3 (nicotinamide nucleotide adenylyltransferase 3)
- OGDH (oxoglutarate dehydrogenase)
- PDSS1 (decaprenyl diphosphate synthase subunit 1)
- SUCLA2 (succinate-CoA ligase ADP-forming subunit beta)
- SUCLG2 (succinate-CoA ligase GDP-forming subunit beta)

Genes annotated directly: is active in, IBA (10):
- ANGEL1 (angel homolog 1)
- FASTKD1
- ACSM2A (acyl-CoA synthetase medium chain family member 2A)
- ACSM6 (acyl-CoA synthetase medium chain family member 6)
- METTL15P1 (methyltransferase like 15 pseudogene 1)
- FASTKD3
- ACSM4 (acyl-CoA synthetase medium chain family member 4)
- IBA57 (iron-sulfur cluster assembly factor IBA57)
- MTERF2
- BOLA3 (bolA family member 3)

Genes annotated directly: located in, ISS; IEA (7):
DGLUCY, LRRK2, ATXN3, TTC5, MRPL44, NGB, TSFM

Genes annotated directly: is active in, IBA | located in, TAS; IEA (4):
FASTK, HSPE1, NAGS, PDPR

Genes annotated directly: is active in, IBA | located in, TAS (5):
- MTERF1
- TFB1M
- FASTKD5
- ISCU (iron-sulfur cluster assembly enzyme)
- ACSM2B (acyl-CoA synthetase medium chain family member 2B)

Complexes and other annotated entities (8):
- Mitochondrial DNA polymerase gamma complex: located in, IDA PMID:19837034
- Mitochondrial 2-oxoisovalerate dehydrogenase complex: located in, NAS PMID:3593587
- Methylcrotonyl-CoA carboxylase complex: located in, IDA PMID:17360195
- Mitochondrial electron transfer flavoprotein complex: located in, NAS PMID:8504797
- Mitochondrial propionyl-CoA carboxylase complex: located in, NAS PMID:29033250
- Mitochondrial transcription initiation complex: located in, NAS PMID:29149603
- Mitochondrial endopeptidase ClpXP complex: located in, NAS PMID:15522782
- Mitochondrial 3-oxoacyl-[acyl-carrier-protein] reductase: located in, IDA PMID:19571038

Further genes annotated to more specific terms (90):
- MRPS27
- MRPL18
- HADHB (hydroxyacyl-CoA dehydrogenase trifunctional multienzyme complex subunit beta)
- MRPL13
- MRPS18C
- MRPL28
- MRPL34
- LRRC59 (leucine rich repeat containing 59)
- MRPL55
- MRPS30
- VDAC2 (voltage dependent anion channel 2)
- MRPL2
- MRPS22
- MRPL15
- MRPL45
- MRPS31
- MRPL22
- MRPL3
- MRPL39
- MRPL14
- SLC25A5 (solute carrier family 25 member 5)
- A0ABB0MV19
- DNA2 (DNA replication helicase/nuclease 2)
- HADHA (hydroxyacyl-CoA dehydrogenase trifunctional multienzyme complex subunit alpha)
- MRPL49
- MRPL33
- DNAJC19 (DnaJ heat shock protein family (Hsp40) member C19)
- MRPS11
- TERT (telomerase reverse transcriptase)
- MRPL40
- ATAD3A (ATPase family AAA domain containing 3A)
- MRPS12
- MRPS16
- ACACB (acetyl-CoA carboxylase beta)
- MRPS6
- MRPL4
- PIF1 (PIF1 5'-to-3' DNA helicase)
- MRPS21
- MRPS25
- MRPL46
- MRPL1
- MRPL30
- MRPL10
- MRPL19
- CHCHD1 (coiled-coil-helix-coiled-coil-helix domain containing 1)
- MRPL24
- MRPL52
- MRPS26
- MRPS5
- MRPL9
- MRPL41
- MPG (N-methylpurine DNA glycosylase)
- MRPL36
- MRPS34
- DNAJC15 (DnaJ heat shock protein family (Hsp40) member C15)
- MRPL53
- MRPS7
- POLQ (DNA polymerase theta)
- MRPS18A
- MRPL23
- MRPL42
- TOP1MT
- MRPL37
- MRPS28
- MRPL54
- MRPL27
- MRPL21
- MRPS9
- VDAC1 (voltage dependent anion channel 1)
- MRPS14
- MRPS35
- MRPL11
- MRPL16
- MRPS23
- MRPL35
- UQCRC1 (ubiquinol-cytochrome c reductase core protein 1)
- MRPS17
- MRPL20
- MRPL57
- MRPS33
- MRPL47
- MRPL38
- MRPL48
- MTNAP1
- MRPL51
- MRPL17
- MRPS24
- MRPL50
- MRPS18B
- MRPL43

GO term: mitochondrial matrix
The gel-like material, with considerable fine structure, that lies in the matrix space, or lumen, of a mitochondrion. It contains the enzymes of the tricarboxylic acid cycle and, in some organisms, the enzymes concerned with fatty acid oxidation.
Identifier: GO:0005759
Synonyms: mitochondrial lumen
Parent terms: is a intracellular organelle lumen; part of mitochondrion
Child terms with annotated genes: PAM complex, Tim23 associated import motor (7); gamma DNA polymerase complex (2); mitochondrial ribosome (85); mitochondrial endopeptidase Clp complex (1); mitochondrial fatty acid beta-oxidation multienzyme complex (3); mitochondrial processing peptidase complex (3); mitochondrial nucleoid (49)
